Organism: Gallus gallus
Source: Gene Ontology annotations
Aspect: molecular function
Evidence codes: IEA electronic annotation

Genes annotated directly (2):
- DCK: enables, IEA
- DCK2: enables, IEA

Further genes annotated to more specific terms (4):
TK2, TK1, DGUOK, ADK

GO term: deoxynucleoside kinase activity
Catalysis of the reaction: ATP + 2'-deoxynucleoside = ADP + 2'-deoxynucleoside 5'-phosphate.
Identifier: GO:0019136
Parent terms: is a nucleobase-containing compound kinase activity
Child terms with annotated genes: deoxyadenosine kinase activity (5); deoxycytidine kinase activity (4); deoxyguanosine kinase activity (3); thymidine kinase activity (2)
